# oxidoreductase activity, acting on the CH-CH group of donors

Organism: Candida dubliniensis CD36
Source: Gene Ontology annotations
Aspect: molecular function
Evidence codes: IEA electronic annotation

Catalysis of an oxidation-reduction (redox) reaction in which a CH-CH group acts as a hydrogen or electron donor and reduces a hydrogen or electron acceptor.

Genes annotated directly: enables, IEA (10):
- SDH1 (succinate dehydrogenase flavoprotein subunit)
- URA1 (dihydroorotate dehydrogenase)
- CD36_00990 (trans-2-enoyl-CoA reductase (NADPH))
- POX1-3 (acyl-CoA oxidase)
- PXP2 (Pxp2p)
- POX1 (Pox1p)
- SDH12 (Sdh12p)
- CD36_16550 (succinate dehydrogenase cytochrome b subunit SDH3)
- DFG10 (putative polyprenol reductase)
- CD36_34410 (uncharacterized protein)

Further genes annotated to more specific terms (6):
CD36_19630, ERG24, FAS1, CD36_46170, ERG4, CD36_02120

Identifier: GO:0016627
Parent terms: is a oxidoreductase activity
Child terms with annotated genes: oxidoreductase activity, acting on the CH-CH group of donors, NAD or NADP as acceptor (6); oxidoreductase activity, acting on the CH-CH group of donors, oxygen as acceptor (3); steroid dehydrogenase activity, acting on the CH-CH group of donors (1)
